Organism: Homo sapiens
Source: miEAA, miRPathDB GO Biological process mature

microRNAs (1):
- hsa-miR-1-3p

microRNA set: regulation of cardiac muscle cell contraction
